Organism: Homo sapiens
Source: ChEA3 tissue library, circulatory
Content: genes co-expressed with the factor in samples of this tissue

Co-expressed genes (300):
MPND, CHMP6, NAA80, COMTD1, GPS1, ZNF580, CCDC106, MOSPD3, MSRB1, UBALD1, SPHK2, TEX264, JMJD7, SHARPIN, ADAT3, PPP1R35, NME3, JMJD8, ABHD8, HYAL3, ZNF446, FASTK, PIERCE1, SAMD10, PEX11G,
ARMC7, NAT14, MLST8, MAP1LC3A, GLI4, CCDC61, GFER, ZDHHC12, MCRIP1, ZNHIT2, RING1, SSNA1, STARD3, TAB1, PRR7, ESS2, RNF208, KCTD17, ZBTB45, NME4, PMVK, ZNF775, NDUFS8, FRS3, CLPP,
RILP, CPTP, HINT2, TMUB1, NUBP2, C6orf136, SLC45A1, TMEM259, GAS2L1, MCAT, ZNF837, ANTKMT, GPR137, ZNF524, MED16, TMEM240, TRABD, OXLD1, SNRNP70, ABHD16B, IKBKG, VPS28, KAT2A, FO538757.1, TMEM161A,
BAD, ETV2, RTL8A, MEN1, ANAPC2, TUBG2, ZNF575, PPCDC, PAK4, BORCS8-MEF2B, CFAP184, RBM42, ATP5F1D, RNPEPL1, SDHAF1, EPN1, QTRT1, RFNG, RAB1B, USP21, TMEM86B, ZNF428, ATG4B, GPANK1, ZNF768,
VPS9D1, INO80E, MAP7D1, NDOR1, BORCS6, PEX14, BCAT2, SELENOO, PTOV1, SH3GLB2, FIZ1, G6PC3, MRPL38, CYSRT1, CCDC124, DGCR6L, ALKBH7, DEDD2, COASY, NTHL1, PRR14, RUSC1, SLC25A39, ZFTRAF1, TBC1D17,
SLC75A1, MYPOP, ROM1, C11orf68, MAP2K2, POLR2E, FAM50A, TRADD, DXO, SIRT6, SNORC, FBXW9, ADCK5, FDX2, UNC119, TRMT2A, SLC33A2, FAM229A, IDH3G, PSD, ARL2, PPM1J, PTDSS2, ZNF865, FBXL9P,
PIGZ, ALDH4A1, METTL26, ZNF653, GNB2, SPATA20, CCDC183, PTRH1, PAOX, EFNA3, XKR8, TEPSIN, METTL25B, SHISA4, CSNK1G2, TCEA2, SDF4, MIR1199, UCN, GAMT, ZGLP1, FAM174C, R3HDM4, NSMF, MED25,
TPRN, TAF6L, ZFAND2B, HSF1, AC002398.9, INTS11, SIX5, ADCK2, RP11-274B21.3, MRPL4, MVB12A, FDXR, CTDNEP1, LRRC20, SHKBP1, ST3GAL3, KLHL17, XRCC1, CCDC85B, SH3GL1P3, DDRGK1, GNPTG, FZR1, OCEL1, TNFSF12,
CARD19, NELFB, ENKD1, WDR24, SPINDOC, FAAP100, FKBPL, HCN3, PEX10, ZNF513, PIGQ, GADD45GIP1, FBF1, ZNF579, DNAJC30, COQ4, COPE, RGS19, SSBP4, ARRDC1, RITA1, ELMO3, ASIC3, ZGPAT, SLC9A5,
ZNF815P, DNAJC4, RELL2, KIF12, RHBDD3, GIPC1, SYNGR2, DPP7, SIRT3, TBC1D25, ZDHHC8, AMDHD2, SPATC1L, C1orf35, SPATA24, PPOX, VPS37D, SMIM29, SSR4P1, SDR39U1, AC112497.1, KPTN, DNASE1L2, ZNF687, CCDC22,
POLRMT, HSD17B1, FKBP8, FAM131C, ROGDI, CTXN1, FLYWCH2, SLC25A11, LMNTD2, THAP8, CFAP119, RHOT2, TSNAXIP1, CACNB1, RP11-34P13.15, ENTREP3, PUSL1, RABGGTA, CDK16, PORCN, HCFC1R1, UCKL1, ACADS, PCSK4, USF2,
LMF2, PGLS, SLC25A35, OGFOD2, YIF1B, TPRA1, ISOC2, ZNF76, ENDOG, MTX1, TMEM205, NMRAL1, HGH1, RAB5C, NR2F6, FAAP20, RNF187, DUSP8P5, SAXO4, LMTK3, RAB11B, NADK, DUS1L, GRN, OTUD5

Transcription factor: ZNF784 (zinc finger protein 784)
